# abnormal cortical marginal zone morphology

Organism: Mus musculus (genes given as human orthologs)
Source: Harmonizome dataset MPO Gene-Phenotype Associations
Set type: phenotype
Association: gene-phenotype associations from phenotyping studies of knockout mice
Measurement: association by various assays depending on phenotype

any structural anomaly of the developing superficial cortical layer located just under the pia matter (Mammalian Phenotype Ontology, MP_0000792)

Genes (16):
ADGRG1, APAF1, ARX, CELSR3, DAB1, FOXC1, KIT, LAMC1, MAPK8IP3, MARCKS, NAPA, NEUROG2, PRX, PSEN1, RELN, TP73

Link: http://www.informatics.jax.org/searches/Phat.cgi?id=MP:0000792
